# BIOCARTA_ERBB4_PATHWAY

Organism: Homo sapiens
Source: MSigDB 2026.2.Hs, BioCarta pathways

g-Secretase mediated ErbB4 Signaling Pathway

Members (7):
- ADAM17 (ADAM metallopeptidase domain 17)
- ERBB4 (erb-b2 receptor tyrosine kinase 4)
- NRG2 (neuregulin 2)
- NRG3 (neuregulin 3)
- PRKCA (protein kinase C alpha)
- PRKCB (protein kinase C beta)
- PSEN1 (presenilin 1)
